Gene list: GOCC_PHOSPHATIDYLINOSITOL_3_KINASE_COMPLEX_CLASS_III_TYPE_II
Species: Mus musculus
Database: MSigDB 2026.2.Mm, GO cellular component
Description: phosphatidylinositol 3-kinase complex, class III, type II
Exact source: GO:0034272

Members (5):
Becn2 Pik3c3 Becn1 Pik3r4 Uvrag
